Organism: Homo sapiens
Source: Harmonizome dataset CCLE Cell Line Gene Mutation Profiles
Set type: cell line
Association: gene-cell line associations by mutation of gene in cell line
Measurement: gene mutation by hybrid capture sequencing

Genes (121):
APAF1, PGR, PTEN, LIFR, MAPKBP1, PLK1, GRIA3, RECQL4, TTBK1, VEGFC, HMGN2P46, IL1RAP, MLLT3, CEP43, GLG1, FRK, CTBP2, MAPK6, HEPH, MAML3, HNF1A, NR1H2, PRKDC, CSMD3, CHD1,
MSH3, ROR1, PTK7, GUCY2C, POU5F1B, ADAM28, MFSD2A, CYP1B1, CUBN, TAF1L, HIP1, RPS6KA5, ADAM18, CDKL2, NCAM1, BCR, STK25, ARAF, PIK3R4, TMEM123, AAK1, CACNB2, MNX1, KLK7, CDK11B,
PRKD3, MAP3K14, PRKACB, CIC, TP73, RB1, PTK6, BRD2, VPS13B, TP53, OBSCN, NFIA, SMAD4, HSP90AA1, GPR87, ADAMTS18, MMP8, FN1, MGA, EXT1, PTPRC, STK31, CXCL12, BTG1, PGGT1B,
TRPS1, FANCI, STAT1, CLTCL1, TRIM37, FLI1, TP63, CHIC2, HERC2, TLK1, ETV5, APC, MAP3K1, DDR2, ILK, TTN, ALPK2, CTNNA2, INHBA, WRN, NPM1, EP300, SERPINA12, COQ8A, CREBBP,
EPHA6, LRP1B, TNN, DYRK1A, FGFR3, NPR1, PATZ1, CDK15, AURKC, ADAM17, HIF1A, DACH1, FLT4, NEK3, TG, EPHA5, AKAP9, ZMYM2, EDN1, BMPR1A, PRKCH

Gene set: CORL47
disease: carcinoma, lung small cell (Cell Line Ontology, CLO_0002592)
